# FYPO:0010011

Organism: Schizosaccharomyces pombe
Source: PomBase single-locus phenotype annotations

Genes whose perturbation gives this phenotype (2):
- htb1 (histone H2B Htb1): htb1-K33Q (amino_acid_mutation, Not assayed or wild type, reporter gene assay) PMID:31262821
- swi1 (replication fork protection complex subunit Swi1): swi1delta (deletion, reporter gene assay) PMID:26990647

Identifier: FYPO:0010011
